Phenotype: cerebellar granule cell precursor proliferation
Species: Danio rerio
Database: ZFIN single-gene phenotypes, by affected structure or process
Description: The multiplication or reproduction of neuroblasts that will give rise to granule cells. A granule cell is a glutamatergic interneuron found in the cerebellar cortex.
Identifier: GO:0021930
Parent terms: is a cell proliferation in external granule layer
Aspect: biological process

Genes whose perturbation gives this phenotype (1):
- apc (APC regulator of WNT signaling pathway): (increased occurrence) apc<zf134/zf134> ZDB-PUB-090429-13
